# response to mitotic cell cycle spindle assembly checkpoint signaling

Organism: Schizosaccharomyces pombe
Source: Gene Ontology annotations
Aspect: biological process
Evidence codes: IEA electronic annotation; IMP mutant phenotype

A process that occurs in response to signals generated as a result of mitotic cell cycle spindle assembly checkpoint signaling.

Genes annotated directly (2):
- ark1 (aurora kinase): involved in, IEA
- clp1 (Cdc14 family protein phosphatase Clp1): involved in, IMP PMID:15525536

Further genes annotated to more specific terms (3):
- cdc13 (G2/M B-type cyclin Cdc13)
- cdc2 (cyclin-dependent protein kinase Cdk1/Cdc2)
- plo1 (Polo kinase Plo1)

Identifier: GO:0072479
Synonyms: mitotic cell cycle spindle assembly checkpoint effector process; response to signal involved in mitotic cell cycle spindle assembly checkpoint
Parent terms: is a response to mitotic spindle checkpoint signaling; is a response to spindle assembly checkpoint signaling
Child terms with annotated genes: positive regulation of mitotic sister chromatid biorientation (5)
